# transposable element silencing

Organism: Mus musculus
Source: Gene Ontology annotations
Aspect: biological process
Evidence codes: IBA biological aspect of ancestor; IDA direct assay; IEA electronic annotation; IMP mutant phenotype; ISO sequence orthology

Any process that decreases the frequency, rate or extent of transposable element expression. Includes both DNA transposons and retrotransposons.

Genes annotated directly (15):
- Apobec3 (apolipoprotein B mRNA editing enzyme, catalytic polypeptide 3): involved in, IDA PMID:16527742
- Asz1 (ankyrin repeat, SAM and basic leucine zipper domain containing 1): involved in, IMP PMID:19730684
- Btbd18 (BTB domain containing 18): acts upstream of positive effect, IMP PMID:28292424 | involved in, IBA
- Gm52993 (predicted gene, 52993): involved in, IDA PMID:38359823
- Mov10 (Mov10 RISC complex RNA helicase): involved in, IMP PMID:28662698; IEA; ISO
- Sirt6 (sirtuin 6): involved in, IDA PMID:25247314; IMP PMID:30853213; IEA
- Sirt7 (sirtuin 7): involved in, IMP PMID:31226208; IEA
- Tdrd9 (tudor domain containing 9): acts upstream of or within, IMP PMID:27473657
- Tex15 (testis expressed gene 15 meiosis and synapsis associated): involved in, IMP PMID:32381626
- Tex19.1 (testis expressed gene 19.1): acts upstream of or within, IMP (negatively regulates retrotransposition) PMID:18802469 | involved in, IMP PMID:28806172; ISO
- Tex19.2 (testis expressed gene 19.2): involved in, ISO
- Ubr2 (ubiquitin protein ligase E3 component n-recognin 2): involved in, IMP PMID:28806172
- Zfp273 (zinc finger protein 273): involved in, ISO
- Zfp708 (zinc finger protein 708): involved in, ISO
- Zfp92 (zinc finger protein 92): involved in, IDA PMID:37155670

Further genes annotated to more specific terms (28):
- Mov10l1 (Mov10 like RISC complex RNA helicase 1)
- Tdrd12 (tudor domain containing 12)
- Dnmt3b (DNA methyltransferase 3B)
- Mael (maelstrom spermatogenic transposon silencer)
- Dnmt3a (DNA methyltransferase 3A)
- Spocd1 (SPOC domain containing 1)
- Piwil4 (piwi-like RNA-mediated gene silencing 4)
- Mphosph8 (M-phase phosphoprotein 8)
- Tdrd1 (tudor domain containing 1)
- Dnmt3l (DNA methyltransferase 3-like)
- Dnmt3c (DNA methyltransferase 3C)
- Tut4 (terminal uridylyl transferase 4)
- Morc2a (microrchidia 2A)
- Spin1 (spindlin 1)
- Tnrc18 (trinucleotide repeat containing 18)
- Piwil1 (piwi-like RNA-mediated gene silencing 1)
- Ddx4 (DEAD box helicase 4)
- Tut7 (terminal uridylyl transferase 7)
- Morc1 (microrchidia 1)
- Morc2b (microrchidia 2B)
- Tasor (transcription activation suppressor)
- Tdrd5 (tudor domain containing 5)
- Resf1 (retroelement silencing factor 1)
- Fkbp6 (FK506 binding protein 6)
- Setdb1 (SET domain, bifurcated 1)
- Pphln1 (periphilin 1)
- Smyd5 (SET and MYND domain containing 5)
- Piwil2 (piwi-like RNA-mediated gene silencing 2)

Identifier: GO:0010526
Synonyms: negative regulation of transposition, RNA-mediated
Parent terms: is a negative regulation of gene expression
Regulates: negatively regulates retrotransposition
Child terms with annotated genes: transposable element silencing by heterochromatin formation (29); transposable element silencing by mRNA destabilization (5)
